Organism: Homo sapiens
Source: Enrichr library Rare Diseases AutoRIF Gene Lists
Set type: genes associated with a disease
Resource: https://amp.pharm.mssm.edu/geneshot/

Genes (120):
ABAT ABO ACACA AFP AGA AKT3 AMT APOE APP AQP11 AQP4 ATM ATR BBS2 BCL2 BCR BHMT BHMT2 BOLL BUB1B CBLN1 CCND1 CCS CD19 CD2
CD34 CD38 CD5 CDH1 CECR2 CHAT CHD7 CHIA CHL1 CIT CLN5 CNTN4 CPM CRBN CREBBP DCX DMGDH DYRK1A EFNB1 EFNB3 EFS EN2 ERBB2 EXT1 FAM20C
FGR FOXL2 FTO G6PD GATA1 GRIN2A GSR HNF1B IGF1 IGFBP3 INS ITPR1 IVD JMY KLF4 LHX1 LITAF LRRN1 MALT1 MCC MECP2 MEST MOS MYC MYOM2
NF1 NLGN2 PAFAH1B1 PGD PIP PML PMM2 POLE POU5F1 PRCC PSEN1 PSEN2 PTER RAD51 RBFOX1 REN RGPD5 RGPD6 RP1 RPA1 RPGRIP1L SACS SAR1B SCD SHH
SHOX SLC6A2 SMS SNRPF SNRPN SOX2 SRC SRY SSTR4 STS TAT TCF3 TERF2 TERT TFRC TP53 TTK UBC UBE3A ZNF423

Gene set: Trisomy 1 mosaicism
